# mystery cell

Organism: Drosophila melanogaster
Source: FlyBase phenotype annotations (phenotypic class, or the anatomical structure affected)

Epithelial cell that is part of early ommatidial preclusters but which, unlike the rest of the cells in the precluster, rejoins the surrounding undifferentiated tissue of the eye disc. Mystery cells are usually located between putative R3 and R4 cells.

Genes whose perturbation gives this phenotype (8):
- aos (argos): aos<W11> PMID:1606617
- Egfr::tor: Egfr::tor<t4021E.hs.sev> PMID:8929534
- lqf (liquid facets): lqf<FDD9> (heat sensitive) PMID:10725248
- sdk (sidekick): sdk<P1> PMID:9310325
- sev::tor: sev::tor<13D.hs.sev> PMID:8929534
- sno (strawberry notch): sno<EF531> PMID:9171377
- sty (sprouty): sty<G5> PMID:10226010; sty<S73> PMID:10089881; sty<S88> PMID:10089881; 4 more
- svp (seven up): svp<1> (somatic clone) PMID:18199577

Identifier: FBbt:00004229
Parent terms: is a imaginal disc epithelial cell; part of early ommatidial precursor cluster
